GTF2B (general transcription factor IIB)
Homo sapiens, ChEA3 tissue library, prostate

Content: genes co-expressed with the factor in samples of this tissue

Co-expressed genes (300):
TRAPPC3, RP11-244H3.4, STX12, WDR47, STXBP3, TRMT13, CD58, CAMTA1, ATG4C, KYAT3, SVBP, SLC71A1, KTI12, BCAS2, LAMTOR5, FPGT, LZIC, RSBN1, BCL10, DRAM2, PARS2, FRRS1, OSCP1, ZNF691, RTCA,
CYB561D1, GPATCH3, PSMA5, TLCD4-RWDD3, SIKE1, EFCAB7, ZFP69B, PPM1J, LRRC40, LRIF1, PPP1R8, YRDC, SYF2, SELENOF, VAMP3, ZSCAN20, CPLANE2, PPIH, ZMYND12, TMEM167B, CCDC17, SMIM1, RWDD3, MTF1, TXNDC12,
ELOCP19, CD101, PPCS, GFI1, ADPRS, SPATA1, IFT25, MYCL, ATXN7L2, TTC4, KCNA3, RP4-635E18.9, XKR8, TAF13, TRIT1, HENMT1, TFAP2E, GPR61, SPAG17, RP11-767N6.2, C1orf52, LRRC42, LSM10, ANO7L1, PIGV,
CTBS, RP5-864K19.6, RRAGC, ARMH1, RHCE, BTF3L4P2, RP5-1052I5.2, RBP7, FAAHP1, EPHX4, DDX20, GPBP1L1, RP11-58A11.2, TOE1, TSSK3, CZIB, ZNF683, EXTL1, ATP6V0B, MMEL1, RPS15AP10, ANKRD13C-DT, TAF12, KDF1, CIROZ,
ZFP69, TRNAU1AP, SLC22A15, TNNI3K, MTF2, RP11-490K7.4, NPPA, ADORA3, PITHD1, DYNLT4, BMP8A, DCLRE1B, C1orf216, ZNF215, PEX11B, RPA2, PDIK1L, RHBDL2, TMEM35B, SNX7, TMEM50A, TEKT2, CCDC163, BEST4, SDHB,
DNAJC6, C1QTNF12, AP4B1, PLPPR4, CALML6, C1orf162, GIPC2, ST3GAL3, SYT6, TAL1, TNFRSF8, TMIGD3, PTPN22, ANKRD13C, CDC42, FTH1P1, RP4-740C4.5, AMIGO1, C1orf50, FAM229A, C1orf174, CENPS-CORT, SNIP1, UBXN10, PLA2G5,
FAM167B, TEX38, KCNA2, FUCA1, KIF17, ZNF593, CENPS, DIO1, ST6GALNAC3, CORT, CFAP276, GIN1, ST7L, VTCN1, LCK, PANK4, BDKRB1, GNAI3, EXO5, SMIM12, TPRG1L, AKR7A3, EIF2B3, DIRAS3, PEF1,
EVA1B, ZMYM1, CAPZA1, COL24A1, FOXO6, TBX15, RSPO1, RNF19B, ZMYM6, GPX7, PDZK1IP1, MED8, PERM1, ERICH3, ABCA4, SLC30A2, MASP2, RPF1, LLNLF-173C4.2, BEND5, IL23R, FNDC5, NRAS, RP11-345P4.6, OXCT2,
DENND2D, MIIP, MECR, WRAP73, MUL1, CLCC1, RNF11, DDX11L9, PPIEL, CAP1, DISP3, TAFA3, GPR3, YIPF1, SLC1A7, MAGOH, AUNIP, CD2, TEX46, SLC45A1, ZNHIT6, PAFAH2, EFCAB14, DCDC2B, GLMN,
ABCD3, STK40, HCRTR1, UTP11, RP11-486B10.4, DIPK1A, AKIRIN1, DPH2, ZSWIM5, FCGR1BP, DMBX1, HES5, C1orf210, AKR7L, GJA9, OMA1, KCNAB2, CYP4Z1, WNT4, ANKRD65, YTHDF2, BTF3L4, TAS1R3, RP11-465B22.3, GMEB1,
SLC66A1, PLEKHN1, ANKRD34A, RAB42, BTBD8, CFAP57, MDS2, MCOLN2, DPH5, TRIM45, NECAP2, NFYC, JRKL, TMED5, CHD5, SYPL2, HPCAL4, FAM110D, LRRC8C, GPHRB, HMGCL, PKN2, FHL3, PYHIN1, GNL2,
RER1, VANGL1, AC008759.1, AK2, ERMAP, UBL4B, PIGK, S1PR1, CYP2J2, ZMPSTE24, UBE2J2, ANKRD35, TYW3, TMEM39B, NAP1L4P1, BCL2L15, TP73, C1orf122, OR7A5, PPT1, RPS6KA1, PPIE, PHTF1, AIRIM, LURAP1
